# leukocyte chemotaxis involved in inflammatory response

Organism: Danio rerio
Source: Gene Ontology annotations
Aspect: biological process
Evidence codes: IMP mutant phenotype; ISS sequence or structural similarity

The movement of an immune cell in response to an external stimulus contributing to an inflammatory response.

Genes annotated directly (2):
- ninj1 (ninjurin 1): involved in, ISS
- nsmaf (neutral sphingomyelinase (N-SMase) activation associated factor): acts upstream of or within, IMP PMID:22802420

Identifier: GO:0002232
Parent terms: is a leukocyte migration involved in inflammatory response; is a leukocyte chemotaxis
